Aspergillus giganteus: curated Gene Ontology annotations
Source: UniProt-GOA
Evidence codes: IDA direct assay; ISS sequence or structural similarity

RNA endonuclease activity (molecular function, GO:0004521)
- sar (Ribonuclease alpha-sarcin): enables, IDA PMID:30262416

extracellular region (cellular component, GO:0005576)
- afp (Antifungal protein): located in, ISS

host cell cytoplasm (cellular component, GO:0030430)
- afp: located in, ISS

negative regulation of cytoplasmic translation (biological process, GO:2000766)
- sar: involved in, IDA PMID:2930482
